Organism: Bos taurus
Source: Gene Ontology annotations
Aspect: biological process
Evidence codes: IEA electronic annotation; ISS sequence or structural similarity

Genes annotated directly (3):
- FTO (FTO alpha-ketoglutarate dependent dioxygenase): involved in, IEA
- SOD1 (superoxide dismutase 1): involved in, ISS
- STAT5B (signal transducer and activator of transcription 5B): involved in, IEA

Further genes annotated to more specific terms (8):
- PLS1 (plastin 1)
- GNAS (GNAS complex locus)
- GDF15 (growth differentiation factor 15)
- PPIB (peptidylprolyl isomerase B)
- SMO (smoothened, frizzled class receptor)
- STAT5A (signal transducer and activator of transcription 5A)
- GHRHR (growth hormone releasing hormone receptor)
- GHR (growth hormone receptor)

GO term: regulation of multicellular organism growth
Any process that modulates the frequency, rate or extent of growth of the body of an organism so that it reaches its usual body size.
Identifier: GO:0040014
Synonyms: regulation of body growth; regulation of body size
Parent terms: is a regulation of developmental growth; is a regulation of multicellular organismal process
Regulates: regulates multicellular organism growth
Child terms with annotated genes: negative regulation of multicellular organism growth (2); positive regulation of multicellular organism growth (7)
